Organism: Saccharomyces cerevisiae S288C
Source: Gene Ontology annotations
Aspect: biological process
Evidence codes: IDA direct assay; IMP mutant phenotype

Genes annotated directly (5):
- ZIP2 (Zip2p): involved in, IMP PMID:23326245
- ZIP1 (Zip1p): involved in, IMP PMID:23326245; IMP (has input ECM11) PMID:27184389
- SPO22 (Spo22p): involved in, IMP PMID:23326245
- SPO16 (Spo16p): involved in, IMP PMID:23326245
- ESC2 (Esc2p): involved in, IMP PMID:23935535; IDA PMID:33446573

GO term: positive regulation of protein sumoylation
Any process that activates or increases the frequency, rate or extent of the addition of SUMO groups to a protein.
Identifier: GO:0033235
Synonyms: positive regulation of sumoylation
Parent terms: is a regulation of protein sumoylation; is a positive regulation of protein modification by small protein conjugation or removal
Regulates: positively regulates protein sumoylation
